# vasculogenesis (GO:0001570)

Organism: Homo sapiens
Source: miEAA, GO Annotations indirect mature

microRNAs (593):
hsa-miR-5688, hsa-miR-6758-3p, hsa-miR-3174, hsa-miR-208b-5p, hsa-miR-127-5p, hsa-miR-640, hsa-miR-3929, hsa-miR-92a-2-5p, hsa-miR-29b-1-5p, hsa-miR-92b-3p, hsa-miR-4324, hsa-miR-3120-3p, hsa-miR-369-3p, hsa-miR-2682-5p, hsa-miR-548t-3p, hsa-miR-181a-2-3p, hsa-miR-7160-5p, hsa-miR-603, hsa-miR-301a-3p, hsa-miR-142-5p, hsa-miR-6820-3p, hsa-miR-141-5p, hsa-miR-130a-3p, hsa-miR-92a-3p, hsa-miR-655-5p,
hsa-miR-1292-3p, hsa-miR-23b-5p, hsa-miR-5590-3p, hsa-miR-1287-5p, hsa-miR-20a-5p, hsa-miR-660-5p, hsa-miR-6737-5p, hsa-miR-548ah-5p, hsa-miR-422a, hsa-miR-24-3p, hsa-miR-6759-5p, hsa-miR-4445-3p, hsa-miR-208a-5p, hsa-miR-5094, hsa-miR-943, hsa-miR-6811-5p, hsa-miR-302d-3p, hsa-miR-608, hsa-miR-6511b-5p, hsa-miR-582-5p, hsa-miR-2467-5p, hsa-miR-4666a-3p, hsa-miR-548ad-5p, hsa-miR-1910-3p, hsa-miR-610,
hsa-miR-2277-3p, hsa-miR-448, hsa-miR-379-3p, hsa-miR-6833-5p, hsa-miR-200b-3p, hsa-miR-1471, hsa-miR-526b-3p, hsa-miR-16-5p, hsa-miR-7703, hsa-miR-302f, hsa-miR-3646, hsa-miR-4731-5p, hsa-miR-4326, hsa-miR-150-5p, hsa-miR-658, hsa-miR-140-5p, hsa-miR-1207-5p, hsa-miR-548o-5p, hsa-miR-202-5p, hsa-miR-424-5p, hsa-miR-6886-3p, hsa-miR-4659a-3p, hsa-miR-329-3p, hsa-miR-6808-3p, hsa-miR-3163,
hsa-let-7b-5p, hsa-miR-6787-5p, hsa-miR-3187-5p, hsa-miR-103a-3p, hsa-miR-548ap-3p, hsa-miR-520d-5p, hsa-miR-6720-5p, hsa-miR-144-3p, hsa-miR-6769a-5p, hsa-miR-134-5p, hsa-miR-548ae-5p, hsa-miR-520g-3p, hsa-miR-375-3p, hsa-miR-6881-5p, hsa-miR-34c-5p, hsa-miR-429, hsa-miR-4252, hsa-miR-663a, hsa-miR-34b-5p, hsa-miR-485-5p, hsa-miR-411-3p, hsa-let-7a-5p, hsa-miR-15a-5p, hsa-miR-6828-5p, hsa-miR-367-3p,
hsa-miR-98-5p, hsa-miR-627-3p, hsa-miR-1200, hsa-miR-192-5p, hsa-miR-302b-5p, hsa-miR-372-5p, hsa-miR-548u, hsa-miR-548w, hsa-miR-7151-3p, hsa-miR-4745-3p, hsa-miR-93-5p, hsa-miR-4789-5p, hsa-miR-6887-3p, hsa-miR-185-5p, hsa-miR-410-3p, hsa-miR-1-5p, hsa-miR-5008-5p, hsa-miR-21-5p, hsa-miR-186-5p, hsa-miR-302c-3p, hsa-miR-6812-5p, hsa-miR-512-3p, hsa-miR-374b-3p, hsa-miR-106b-5p, hsa-miR-145-5p,
hsa-miR-4781-5p, hsa-miR-584-3p, hsa-miR-329-5p, hsa-miR-5692a, hsa-miR-5589-5p, hsa-miR-183-3p, hsa-miR-4768-3p, hsa-miR-5010-3p, hsa-miR-548h-5p, hsa-miR-338-3p, hsa-miR-758-3p, hsa-miR-340-3p, hsa-miR-101-3p, hsa-miR-3156-3p, hsa-miR-6745, hsa-miR-548ak, hsa-miR-5700, hsa-miR-5189-5p, hsa-miR-4517, hsa-miR-503-5p, hsa-miR-6758-5p, hsa-miR-122-5p, hsa-miR-544b, hsa-miR-374c-5p, hsa-miR-193a-5p,
hsa-miR-4537, hsa-miR-671-5p, hsa-miR-5581-3p, hsa-miR-718, hsa-miR-548ay-5p, hsa-miR-30a-3p, hsa-miR-5193, hsa-miR-34b-3p, hsa-miR-95-5p, hsa-miR-548ap-5p, hsa-miR-3121-3p, hsa-miR-6744-3p, hsa-miR-6765-5p, hsa-miR-363-3p, hsa-miR-4735-5p, hsa-miR-520e-3p, hsa-miR-409-3p, hsa-miR-573, hsa-miR-4748, hsa-miR-374b-5p, hsa-miR-548au-5p, hsa-miR-519c-3p, hsa-miR-4501, hsa-miR-1264, hsa-miR-4316,
hsa-miR-214-3p, hsa-miR-5695, hsa-miR-519b-3p, hsa-miR-132-3p, hsa-miR-6792-3p, hsa-miR-25-5p, hsa-miR-3609, hsa-miR-3201, hsa-miR-519a-3p, hsa-miR-7-5p, hsa-miR-6780a-3p, hsa-miR-656-3p, hsa-miR-200a-5p, hsa-miR-500b-3p, hsa-miR-302a-3p, hsa-miR-4468, hsa-miR-938, hsa-miR-301b-3p, hsa-miR-6827-3p, hsa-miR-616-5p, hsa-miR-6742-5p, hsa-miR-10b-5p, hsa-miR-766-5p, hsa-miR-376b-3p, hsa-miR-598-5p,
hsa-miR-548al, hsa-miR-20b-5p, hsa-miR-548n, hsa-miR-27b-5p, hsa-miR-128-3p, hsa-miR-4732-5p, hsa-miR-6819-5p, hsa-miR-29b-2-5p, hsa-miR-3978, hsa-miR-199a-5p, hsa-miR-6878-3p, hsa-miR-451b, hsa-miR-497-5p, hsa-miR-1224-3p, hsa-miR-548ab, hsa-miR-6079, hsa-miR-7849-3p, hsa-miR-449c-5p, hsa-miR-6867-5p, hsa-miR-6856-5p, hsa-miR-296-5p, hsa-miR-1279, hsa-miR-4497, hsa-miR-3188, hsa-miR-365a-3p,
hsa-miR-548ay-3p, hsa-miR-5682, hsa-miR-6870-3p, hsa-miR-1252-3p, hsa-miR-3121-5p, hsa-miR-212-3p, hsa-miR-1911-3p, hsa-miR-1305, hsa-miR-548b-5p, hsa-miR-18a-5p, hsa-miR-26a-5p, hsa-miR-541-3p, hsa-miR-32-5p, hsa-miR-30c-5p, hsa-miR-548t-5p, hsa-miR-4524b-5p, hsa-miR-29a-3p, hsa-miR-382-5p, hsa-miR-6790-3p, hsa-miR-548as-3p, hsa-miR-194-5p, hsa-miR-31-5p, hsa-miR-6832-5p, hsa-miR-520h, hsa-miR-19a-3p,
hsa-miR-3133, hsa-miR-7108-3p, hsa-miR-8485, hsa-miR-766-3p, hsa-miR-4257, hsa-miR-519e-5p, hsa-miR-873-5p, hsa-miR-6722-3p, hsa-miR-6849-3p, hsa-miR-505-3p, hsa-miR-17-5p, hsa-miR-380-3p, hsa-miR-6777-3p, hsa-miR-29b-3p, hsa-miR-5011-5p, hsa-miR-4635, hsa-miR-7161-5p, hsa-miR-5087, hsa-miR-376b-5p, hsa-miR-3924, hsa-miR-646, hsa-miR-216a-5p, hsa-miR-670-5p, hsa-miR-19b-3p, hsa-miR-548c-5p,
hsa-miR-495-3p, hsa-miR-508-5p, hsa-miR-6881-3p, hsa-miR-320a-3p, hsa-miR-5003-3p, hsa-miR-660-3p, hsa-miR-548aq-5p, hsa-miR-4755-3p, hsa-miR-548am-5p, hsa-miR-4781-3p, hsa-miR-4698, hsa-miR-3126-5p, hsa-miR-4511, hsa-miR-423-3p, hsa-miR-4438, hsa-miR-4793-3p, hsa-miR-548c-3p, hsa-miR-8073, hsa-miR-155-3p, hsa-miR-532-3p, hsa-miR-1185-2-3p, hsa-miR-96-5p, hsa-miR-196a-5p, hsa-miR-146a-5p, hsa-miR-126-3p,
hsa-miR-567, hsa-miR-3180, hsa-miR-548ar-5p, hsa-miR-1253, hsa-miR-3196, hsa-miR-218-5p, hsa-miR-378a-5p, hsa-miR-373-5p, hsa-miR-181a-5p, hsa-miR-6756-5p, hsa-miR-595, hsa-miR-6769b-5p, hsa-miR-203a-3p, hsa-miR-449a, hsa-miR-6821-3p, hsa-miR-1234-3p, hsa-miR-574-3p, hsa-miR-675-5p, hsa-miR-3613-3p, hsa-miR-524-5p, hsa-miR-500a-5p, hsa-miR-7-2-3p, hsa-miR-4757-5p, hsa-miR-5701, hsa-miR-16-1-3p,
hsa-miR-5692b, hsa-miR-3666, hsa-miR-106a-5p, hsa-miR-486-3p, hsa-miR-4668-5p, hsa-miR-6126, hsa-miR-655-3p, hsa-miR-3622b-5p, hsa-miR-4637, hsa-miR-548at-3p, hsa-miR-661, hsa-miR-4692, hsa-miR-302b-3p, hsa-miR-504-5p, hsa-miR-17-3p, hsa-miR-200b-5p, hsa-miR-206, hsa-miR-130b-3p, hsa-miR-6507-5p, hsa-miR-1266-3p, hsa-miR-502-5p, hsa-miR-4747-5p, hsa-miR-3135b, hsa-miR-371a-5p, hsa-miR-548j-5p,
hsa-miR-1285-3p, hsa-miR-520d-3p, hsa-miR-4495, hsa-miR-4307, hsa-miR-376c-5p, hsa-miR-7850-5p, hsa-miR-4791, hsa-miR-7159-3p, hsa-miR-4464, hsa-miR-5697, hsa-miR-5006-5p, hsa-miR-34a-5p, hsa-miR-370-3p, hsa-miR-3065-5p, hsa-miR-3164, hsa-miR-6847-5p, hsa-miR-449b-5p, hsa-miR-4313, hsa-miR-125b-5p, hsa-miR-6875-5p, hsa-miR-196b-5p, hsa-miR-204-5p, hsa-miR-940, hsa-miR-6749-3p, hsa-miR-1236-3p,
hsa-miR-2276-5p, hsa-miR-181c-5p, hsa-miR-302e, hsa-miR-107, hsa-miR-126-5p, hsa-miR-4325, hsa-miR-29c-3p, hsa-let-7f-2-3p, hsa-miR-1909-3p, hsa-miR-6753-5p, hsa-miR-559, hsa-miR-6793-5p, hsa-miR-6513-3p, hsa-miR-154-3p, hsa-miR-200c-3p, hsa-miR-139-3p, hsa-miR-1297, hsa-miR-19b-1-5p, hsa-miR-4691-5p, hsa-miR-101-5p, hsa-miR-4659b-3p, hsa-miR-5003-5p, hsa-miR-211-5p, hsa-miR-335-5p, hsa-miR-501-5p,
hsa-miR-7-1-3p, hsa-miR-6808-5p, hsa-miR-6838-5p, hsa-miR-4514, hsa-miR-9-5p, hsa-miR-1228-5p, hsa-miR-125a-5p, hsa-miR-190a-3p, hsa-miR-196a-3p, hsa-miR-642a-5p, hsa-miR-371b-5p, hsa-miR-223-5p, hsa-miR-942-3p, hsa-miR-551b-5p, hsa-miR-6871-3p, hsa-miR-6721-5p, hsa-miR-4719, hsa-miR-3922-3p, hsa-miR-548l, hsa-miR-519d-3p, hsa-miR-4463, hsa-miR-373-3p, hsa-miR-498-5p, hsa-miR-299-3p, hsa-miR-4478,
hsa-miR-7107-5p, hsa-miR-520a-3p, hsa-miR-548y, hsa-miR-152-3p, hsa-miR-219b-3p, hsa-miR-1538, hsa-miR-4747-3p, hsa-miR-3140-3p, hsa-miR-4462, hsa-miR-205-3p, hsa-miR-4651, hsa-miR-148a-3p, hsa-miR-548i, hsa-let-7d-5p, hsa-miR-6893-5p, hsa-miR-3691-5p, hsa-miR-6778-3p, hsa-miR-590-5p, hsa-miR-1293, hsa-miR-4483, hsa-miR-6875-3p, hsa-miR-363-5p, hsa-miR-330-3p, hsa-miR-3176, hsa-miR-4452,
hsa-miR-576-5p, hsa-miR-6089, hsa-miR-2113, hsa-miR-372-3p, hsa-miR-6511a-5p, hsa-miR-652-5p, hsa-miR-515-5p, hsa-miR-199a-3p, hsa-miR-378a-3p, hsa-miR-7152-5p, hsa-miR-612, hsa-miR-548az-5p, hsa-miR-574-5p, hsa-miR-374a-5p, hsa-miR-124-3p, hsa-miR-5004-3p, hsa-miR-4645-5p, hsa-miR-7162-3p, hsa-miR-151a-5p, hsa-miR-221-5p, hsa-miR-3200-5p, hsa-miR-3662, hsa-miR-8063, hsa-miR-891b, hsa-miR-6884-5p,
hsa-miR-4670-3p, hsa-miR-4277, hsa-miR-654-5p, hsa-miR-1277-5p, hsa-miR-548bb-5p, hsa-miR-26b-5p, hsa-miR-6882-3p, hsa-miR-526b-5p, hsa-miR-520c-3p, hsa-miR-4465, hsa-miR-630, hsa-miR-6873-5p, hsa-miR-6165, hsa-miR-6512-3p, hsa-miR-3180-3p, hsa-miR-606, hsa-miR-6860, hsa-miR-556-5p, hsa-miR-4482-3p, hsa-miR-6748-5p, hsa-miR-548aa, hsa-miR-362-3p, hsa-miR-1913, hsa-miR-6512-5p, hsa-miR-202-3p,
hsa-miR-4673, hsa-miR-3941, hsa-miR-1276, hsa-miR-148b-3p, hsa-miR-3973, hsa-miR-5692c, hsa-miR-487a-3p, hsa-miR-1238-3p, hsa-miR-921, hsa-miR-365b-3p, hsa-miR-1261, hsa-miR-1304-5p, hsa-miR-2114-3p, hsa-miR-215-5p, hsa-miR-6840-3p, hsa-miR-361-5p, hsa-miR-6823-5p, hsa-miR-8056, hsa-miR-25-3p, hsa-miR-6818-5p, hsa-miR-125a-3p, hsa-miR-4263, hsa-miR-195-5p, hsa-miR-939-3p, hsa-miR-342-5p,
hsa-miR-6892-3p, hsa-miR-544a, hsa-miR-6770-5p, hsa-miR-570-3p, hsa-miR-4796-3p, hsa-miR-188-3p, hsa-miR-3685, hsa-miR-376a-3p, hsa-miR-6515-3p, hsa-miR-324-5p, hsa-miR-454-3p, hsa-miR-133a-3p, hsa-miR-6747-5p, hsa-miR-3975, hsa-miR-3616-5p, hsa-miR-6806-5p, hsa-miR-6820-5p, hsa-miR-4301, hsa-miR-6766-5p, hsa-miR-7159-5p, hsa-miR-383-5p, hsa-miR-4493, hsa-miR-488-3p, hsa-miR-4668-3p, hsa-miR-6509-5p,
hsa-miR-4722-5p, hsa-miR-4664-5p, hsa-miR-555, hsa-miR-548a-5p, hsa-miR-4799-5p, hsa-miR-6816-5p, hsa-miR-5196-5p, hsa-miR-1827, hsa-miR-568, hsa-miR-4649-3p, hsa-miR-147a, hsa-miR-4295, hsa-miR-205-5p, hsa-miR-633, hsa-miR-1-3p, hsa-miR-324-3p, hsa-miR-4763-3p, hsa-miR-877-3p, hsa-miR-3118, hsa-miR-4728-3p, hsa-miR-615-3p, hsa-miR-33a-3p, hsa-miR-186-3p, hsa-miR-670-3p, hsa-miR-665,
hsa-miR-4524a-5p, hsa-miR-151a-3p, hsa-miR-4456, hsa-miR-338-5p, hsa-miR-744-5p, hsa-miR-548d-5p, hsa-miR-7111-3p, hsa-miR-4752, hsa-miR-1908-5p, hsa-miR-5694, hsa-miR-520b-3p, hsa-miR-15b-5p, hsa-miR-1185-1-3p, hsa-miR-548as-5p, hsa-miR-302d-5p, hsa-miR-1245a, hsa-miR-297, hsa-miR-8079
